# copulation

Organism: Drosophila melanogaster
Source: Gene Ontology annotations
Aspect: biological process
Evidence codes: IMP mutant phenotype; NAS non-traceable author statement; TAS traceable author statement

The act of sexual union between male and female, involving the transfer of sperm.

Genes annotated directly (6):
- dsf (dissatisfaction): involved in, NAS PMID:11715043; NAS PMID:12486700
- lig (lingerer): involved in, IMP PMID:12524348
- per (period): involved in, IMP PMID:15324667
- pain (painless): involved in, IMP PMID:19531155
- fru (fruitless): involved in, TAS PMID:12000098; NAS PMID:12486700
- tim (timeless): involved in, IMP PMID:15324667

Further genes annotated to more specific terms (174):
lectin-46Cb, CG44008, Sfp96F, CG18284, CG10862, Obp56g, antr, Dnah3, regucalcin, Obp56e, Sfp60F, CG34002, CtsK2, CG18135, mfas, OdsH, CG15117, Spn42Dd, Dup99B, CG34034, CG15635, Acp33A, Sfp35C, Sfp65A, Qsox2,
Sfp84E, Sfp24Ba, lobo, CG17919, Sfp33A4, CG9997, Spn75F, CG9168, Spn28B, CG11608, CG13965, Gld, Acp53Ea, Npc2b, Nep2, Acp24A4, CG31704, Egm, EbpII, Sfp23F, Met75Cb, Mst57Da, mAcon2, Semp1, Dnai2,
CG5402, lectin-30A, CG3662, NLaz, CG31680, CG4546, aqrs, Ccp84Ad, CG15641, Met75Ca, Sfp77F, CG31418, Est-6, BG642163, fest, Sfp24Bc, Sfp26Ad, Bbd, CG34130, CG34435, Spn77Bc, Acp53C14a, Kpc2, Mst57Db, Acp95EF,
CG6426, CG31872, Acp26Ab, NUCB1, CG31883, Sfp33A1, Mst57Dc, Sfp26Ac, CG10730, Acp53C14c, Sfp87B, CG31659, CG10651, CG11598, intr, Sfp33A2, scpr-A, CG4815, CG10587, Obp56f, Pkd2, Acp53C14b, Ebp, Sfp24C1, EbpIII,
Sfp78E, Sfp53D, CG34033, Sfp79B, Obp22a, CG17242, CG2852, Or82a, CG1701, Cpr51A, Obp56i, CG30486, Acp76A, Spn28F, Acp62F, CG9029, Acp26Aa, CG17575, PPYR1, CG17097, Anp, Sems, lectin-29Ca, SP, Hexo2,
CG42564, Kpc1, S-Lap7, Cpr67Fb, Sfp24Bb, CG32833, CG43319, Spn38F, Sfp93F, CG5267, CG5162, Sfp51E, Phm, Sfp38D, CG17472, Peritrophin-A, BG642312, ssp7, Sfp24F, Pde1c, CG31515, CG34051, CG11630, CG14034, Cys,
Acp29AB, CG6071, polyph, CG10041, Sfp33A3, msopa, CG30395, Jhbp5, Abd-B, CG10433, Gpxl, Sfp70A4, Qsox3, Spn77Bb, Sfp36F, CG18628, Obp51a, Acp63F, CG34129, Acp36DE, CG31419, CG33259, CG11037, lectin-46Ca

Identifier: GO:0007620
Parent terms: is a mating behavior
Child terms with annotated genes: insemination (174)
